Organism: Homo sapiens
Source: Harmonizome dataset DisGeNET Gene-Disease Associations
Set type: disease
Association: gene-disease associations curated from genetic association studies
Measurement: genetic association by data aggregation from genome-wide association and other genetic association studies

Genes (127):
- FCGR2A (Fc gamma receptor IIa)
- SLC36A1 (solute carrier family 36 member 1)
- RBP4 (retinol binding protein 4)
- DLAT (dihydrolipoamide S-acetyltransferase)
- TNF (tumor necrosis factor)
- LOC102724197 (inactive glutathione hydrolase 2)
- GPT (glutamic--pyruvic transaminase)
- IL1B (interleukin 1 beta)
- FAM120AOS (family with sequence similarity 120 member A opposite strand)
- ITCH (itchy E3 ubiquitin protein ligase)
- GRP (gastrin releasing peptide)
- IGF1 (insulin like growth factor 1)
- GSTT1 (glutathione S-transferase theta 1)
- MAGEL2 (MAGE family member L2)
- ALB (albumin)
- PSG2 (pregnancy specific beta-1-glycoprotein 2)
- IGF2 (insulin like growth factor 2)
- IL13 (interleukin 13)
- ELN (elastin)
- FGF10 (fibroblast growth factor 10)
- RBM45 (RNA binding motif protein 45)
- OGG1 (8-oxoguanine DNA glycosylase)
- DNAH11 (dynein axonemal heavy chain 11)
- NSD1 (nuclear receptor binding SET domain protein 1)
- TAP2 (transporter 2, ATP binding cassette subfamily B member)
- SERPINB1 (serpin family B member 1)
- KIAA0586 (KIAA0586)
- MMP9 (matrix metallopeptidase 9)
- CYP2C9 (cytochrome P450 family 2 subfamily C member 9)
- FLT1 (fms related receptor tyrosine kinase 1)
- GSK3B (glycogen synthase kinase 3 beta)
- IFI27 (interferon alpha inducible protein 27)
- CCL5 (C-C motif chemokine ligand 5)
- SERPINA1 (serpin family A member 1)
- IGF1R (insulin like growth factor 1 receptor)
- CSPP1 (centrosome and spindle pole associated protein 1)
- IL10 (interleukin 10)
- HAMP (hepcidin antimicrobial peptide)
- ANGPT2 (angiopoietin 2)
- CRP (C-reactive protein)
- ADIPOQ (adiponectin, C1Q and collagen domain containing)
- A2M (alpha-2-macroglobulin)
- MSH2 (mutS homolog 2)
- AFP (alpha fetoprotein)
- IL2 (interleukin 2)
- CEACAM7 (CEA cell adhesion molecule 7)
- AOC3 (amine oxidase copper containing 3)
- LRRC56 (leucine rich repeat containing 56)
- THPO (thrombopoietin)
- CCL2 (C-C motif chemokine ligand 2)
- SLC26A3 (solute carrier family 26 member 3)
- TGFA (transforming growth factor alpha)
- SFTPC (surfactant protein C)
- BRD4 (bromodomain containing 4)
- TGFB1 (transforming growth factor beta 1)
- CHST3 (carbohydrate sulfotransferase 3)
- CEACAM3 (CEA cell adhesion molecule 3)
- SPP1 (secreted phosphoprotein 1)
- HMGB1 (high mobility group box 1)
- SLC4A1 (solute carrier family 4 member 1 (Diego blood group))
- RIPK1 (receptor interacting serine/threonine kinase 1)
- FBLN5 (fibulin 5)
- ABCA3 (ATP binding cassette subfamily A member 3)
- ELANE (elastase, neutrophil expressed)
- BCL2 (BCL2 apoptosis regulator)
- CPB2 (carboxypeptidase B2)
- CYP2C19 (cytochrome P450 family 2 subfamily C member 19)
- VDR (vitamin D receptor)
- PDGFA (platelet derived growth factor subunit A)
- CASP3 (caspase 3)
- AFF4 (ALF transcription elongation factor 4)
- LAT (linker for activation of T cells)
- ADH1C (alcohol dehydrogenase 1C (class I), gamma polypeptide)
- CXCL8 (C-X-C motif chemokine ligand 8)
- LGALS3BP (galectin 3 binding protein)
- SLC2A1 (solute carrier family 2 member 1)
- FSTL1 (follistatin like 1)
- MINPP1 (multiple inositol-polyphosphate phosphatase 1)
- GSTM1 (glutathione S-transferase mu 1)
- PRRX1 (paired related homeobox 1)
- ADORA2B (adenosine A2b receptor)
- APPBP2 (amyloid beta precursor protein binding protein 2)
- CYP1A2 (cytochrome P450 family 1 subfamily A member 2)
- F2 (coagulation factor II, thrombin)
- CEACAM5 (CEA cell adhesion molecule 5)
- CAV1 (caveolin 1)
- ABCB4 (ATP binding cassette subfamily B member 4)
- PEPD (peptidase D)
- CLCA1 (chloride channel accessory 1)
- INPP5E (inositol polyphosphate-5-phosphatase E)
- DNMT1 (DNA methyltransferase 1)
- VEGFA (vascular endothelial growth factor A)
- MPL (MPL proto-oncogene, thrombopoietin receptor)
- HLA-DRB1 (major histocompatibility complex, class II, DR beta 1)
- FOXE1 (forkhead box E1)
- HBG2 (hemoglobin subunit gamma 2)
- CCN2 (cellular communication network factor 2)
- FGF14 (fibroblast growth factor 14)
- MLH1 (mutL homolog 1)
- CEACAM6 (CEA cell adhesion molecule 6)
- KRT18 (keratin 18)
- MRC1 (mannose receptor C-type 1)
- ADH1B (alcohol dehydrogenase 1B (class I), beta polypeptide)
- CYP3A4 (cytochrome P450 family 3 subfamily A member 4)
- ADA (adenosine deaminase)
- SERPINB3 (serpin family B member 3)
- LOXL1 (lysyl oxidase like 1)
- SERPINH1 (serpin family H member 1)
- NKX2-1 (NK2 homeobox 1)
- SFTPB (surfactant protein B)
- NTRK1 (neurotrophic receptor tyrosine kinase 1)
- IL6 (interleukin 6)
- LRBA (LPS responsive beige-like anchor protein)
- CLTC (clathrin heavy chain)
- SFTPD (surfactant protein D)
- BLM (BLM RecQ like helicase)
- SLC26A6 (solute carrier family 26 member 6)
- CFTR (CF transmembrane conductance regulator)
- GGTLC1 (gamma-glutamyltransferase light chain 1)
- HABP2 (hyaluronan binding protein 2)
- GNLY (granulysin)
- GDE1 (glycerophosphodiester phosphodiesterase 1)
- AOC2 (amine oxidase copper containing 2)
- PRDX1 (peroxiredoxin 1)
- ADAM17 (ADAM metallopeptidase domain 17)
- NLRP3 (NLR family pyrin domain containing 3)
- ARSA (arylsulfatase A)

Gene list: Chronic Lung Disease
According to the definitions of the American and British Thoracic Societies, including pulmonary functional tests, X-rays, and CT scans for items such as fibrosis, bronchiectasis, bullae, emphysema, nodular or lymphomatous abnormalities. (Human Phenotype Ontology, HP_0006528)
Link: https://www.disgenet.org/browser/0/1/0/C0746102
